Organism: Homo sapiens
Source: Enrichr library Rare Diseases AutoRIF ARCHS4 Predictions
Set type: genes associated with a disease
Resource: https://amp.pharm.mssm.edu/geneshot/

Genes (200):
ABL1, ACTN1, ACTN4, ADAM9, ADAMTS2, ADAMTS7, ADCY6, ADGRA2, AFAP1, AFF4, AMOTL1, ANGPTL2, ANKRD52, APP, ARHGAP35, ARHGEF17, ATP2A2, ATP2B4, ATRN, BCAR1, BMP1, BOK, BPNT2, CALD1, CALU,
CAVIN1, CCDC80, CCN2, CD151, CD248, CDC42BPB, CDC42EP1, CDH11, CHPF, CHPF2, CHST3, CKAP4, CLIC4, CLMP, CNOT12, COL12A1, COL16A1, COL18A1, COL1A1, COL1A2, COL4A2, COL5A1, COL5A2, COL6A1, COL6A2,
COL6A3, CRIM1, CTIF, CTNNA1, CTNND1, CUEDC1, CYTH3, DAB2IP, DAG1, DAPK3, DDR2, DOCK1, DVL3, EFEMP2, EHD2, EMILIN1, EPAS1, EPB41L2, EVC, EXT1, FBN1, FERMT2, FKBP10, FKBP9, FN1,
FRMD6, FSTL1, GALNT2, GANAB, GAS6, GNG12, GPC1, GPR107, GTF3C1, HDLBP, HEG1, HSPG2, HTRA1, ICMT, INPPL1, IRS1, ITGA7, ITGAV, ITGB1, ITGB5, JCAD, JPH2, KANK2, KIF13A, KIF1C,
KIRREL1, LAMA2, LAMA4, LAMB1, LAMB2, LAMC1, LMNA, LMO7, LOXL1, LOXL2, LRP1, LTBP1, LTBP2, LZTS2, MAP4, MARVELD1, MEGF8, MFGE8, MMP14, MMP2, MPRIP, MRC2, MXRA7, MXRA8, MYL9,
MYO1B, MYO1C, MYOF, NCOR2, NDST1, NFE2L1, NIBAN2, NID1, NID2, NOMO1, NTN4, PALLD, PALM2AKAP2, PARVA, PCOLCE, PDGFRB, PHLDB1, PLOD1, PLXNA1, PLXNB2, POFUT2, PRRX1, PTK7, PTPN14, PTPN21,
PTPRK, PTPRM, PXDC1, PXDN, RAB11FIP5, RAD23B, RHBDF1, RPS6KA2, RRBP1, SAMD4A, SASH1, SCARF2, SEC61A1, SELENON, SERPINH1, SETD7, SH3BP4, SH3PXD2A, SH3PXD2B, SHC1, SKI, SLC12A4, SLC20A2, SLC39A7, SLC4A2,
SMTN, SNX33, SORBS3, SPARC, SPTBN1, STC2, SYDE1, TAGLN, TAOK2, TEAD1, TEAD3, TIMP2, TMTC1, TNS2, TPM2, TPM4, TRAM2, TRIO, TSPAN9, VASN, VCL, YAP1, ZBTB47, ZC3H7B, ZCCHC24

Gene set: Axenfeld-Rieger syndrome
